ARL15
Homo sapiens, Harmonizome dataset Pathway Commons Protein-Protein Interactions

ADP-ribosylation factor-like 15.  (NCBI Entrez Gene Database, 54622)

Link: http://www.ncbi.nlm.nih.gov/gene/54622
Set type: interacting protein
Association: protein-protein associations from low-throughput or high-throughput protein-protein interaction data
Measurement: association by data aggregation

Genes (479):
ABI1, ABR, ACAP2, ACSF2, ADRM1, AGK, ANAPC7, ANKFY1, ANXA6, ANXA9, AP1S1, AP2A1, AP2A2, AP2B1, AP2M1, AP3B1, AP3D1, AP3M1, AP3S1, APPL2, ARAF, ARAP3, ARCN1, ARF6, ARFGEF1,
ARFGEF2, ARFRP1, ARHGAP1, ARHGAP17, ARHGAP18, ARHGAP8, ARHGEF1, ARHGEF10L, ARHGEF2, ARHGEF26, ARL2, ARL5A, ARL6IP1, ARL8B, ATG3, ATP6V0C, ATP6V1A, ATP6V1B2, ATP6V1C2, ATP6V1D, ATP6V1E1, ATP6V1H, ATR, B4GALT3, BAIAP2,
BCAP31, BIN1, BLOC1S1, BLOC1S2, BLOC1S4, BNIP1, CAB39, CALM1, CALR, CASK, CCDC90B, CDC23, CDC42, CDC42BPB, CDC42BPG, CDC42SE2, CDIPT, CDK1, CDK11A, CDK5, CHEK1, CHMP6, CHP1, CIB1, CISD2,
CKAP5, CLASP2, CLCN7, CLN5, CLPB, CLTA, COG3, COG4, COG5, COPB1, COPB2, COPE, COPZ1, CPLX1, CRMP1, CSNK1D, CSNK2A2, CTSA, CUX1, DCTN2, DGKQ, DIAPH1, DNM1L, DOCK1, DOCK5,
DOP1B, DTNBP1, DUSP3, DYNC1I2, DYNC1LI1, DYNC1LI2, DYNLL1, DYNLRB1, ECSIT, EGFR, EHD1, EHD4, ELMO3, EPB41L2, EPB41L5, EPHB2, ERBB3, ERBIN, ERGIC1, ERGIC2, ERLIN2, EXOC1, EXOC2, EXOC3, EXOC4,
EXOC5, EXOC6, EXOC7, EXOC8, EXPH5, FERMT1, FGD3, FGD4, FIG4, FLII, FNBP1L, FUNDC2, GADD45GIP1, GALC, GAPDH, GAPVD1, GBA1, GBF1, GDI2, GM2A, GNA11, GNAQ, GOLGA7, GOLIM4, GOLPH3,
GOLPH3L, GOLT1B, GOPC, GOSR1, GOSR2, GPRC5A, GRIPAP1, GRTP1, GSK3B, GTPBP1, HAUS1, HAUS3, HAX1, HGS, HIP1, HIP1R, HLA-B, HOOK1, HOOK2, HTT, ILK, IRF9, IST1, ITPK1, JAK1,
KHDRBS1, KIF11, KIF5B, KLC1, KLC2, KLC4, KNTC1, LAMP1, LAMP2, LAMTOR3, LANCL1, LEMD3, LIN7C, LRBA, LSG1, LYN, MAD2L1, MAP1S, MAP2K2, MAP2K3, MAP2K4, MAPK1, MAPK13, MAPK14, MAPK3,
MAPK8, MAPKAPK2, MCM2, MOB1B, MON2, MOSPD2, MTOR, MVB12A, MVP, MYO6, MYOF, NAAA, NAGLU, NAPA, NAPG, NCAPG, NCSTN, NEDD1, NEK6, NEK9, NEU1, NF1, NF2, NIBAN2, NKIRAS2,
NRAS, NSF, NUDC, OSBP, OSBPL11, OSBPL3, OSBPL8, OXSR1, PACSIN2, PCTP, PCYOX1, PDCD4, PDE6D, PDS5A, PDS5B, PDZD8, PGAM5, PHLDA2, PHLDA3, PICK1, PIK3R1, PIK3R4, PITPNA, PITPNM1, PLA2G4A,
PLEK2, PLEKHA1, PLEKHF2, PLIN3, PMF1, PPM1B, PPP1CA, PPP2R1B, PPP2R2A, PPT1, PRKAA1, PRKAB1, PRKAG1, PRKAR2A, PRKDC, PSAP, PSEN1, PTK2, PTK2B, PTN, PTP4A1, PTPN1, PTPN6, PTPN9, RAB13,
RAB18, RAB1A, RAB1B, RAB20, RAB21, RAB25, RAB2A, RAB35, RAB3GAP2, RAB43, RAB5A, RAB5B, RAB7A, RAB8A, RAB9A, RABL2A, RAC1, RALA, RALB, RANBP1, RANGAP1, RAP1A, RAP1GDS1, RAP2B, RB1,
RBX1, REPS1, RHEB, RHOA, RHOF, RHOG, RHOT1, RHOT2, RIC8A, RIN1, RINT1, RMND1, ROCK1, RPL8, RPS6KA1, RPS6KA3, RPS6KA4, RPS6KA5, RRAS, RRAS2, RSU1, RUFY1, SACM1L, SCAMP1, SCAMP2,
SCAMP3, SCAMP4, SCARB2, SCFD2, SCYL1, SDF4, SEC22B, SEC31A, SEC61A1, SEC61B, SEC61G, SEL1L, SELENBP1, SEPTIN10, SEPTIN11, SEPTIN2, SEPTIN7, SEPTIN8, SEPTIN9, SFT2D2, SGK3, SH2D3A, SH3BP1, SH3GL2, SH3GLB1,
SH3GLB2, SHD, SIGMAR1, SKP1, SLC30A9, SMAD2, SMAD4, SMC1A, SMC3, SMC4, SNAP23, SNAP29, SNAPIN, SNF8, SNTB2, SNX1, SNX12, SNX13, SNX14, SNX15, SNX17, SNX2, SNX27, SNX3, SNX4,
SNX5, SNX6, SNX7, SNX8, SNX9, SPC25, STAM, STARD7, STAT1, STAT3, STAT5A, STAT5B, STAT6, STEAP3, STK38, STK39, STOML2, STX12, STX17, STX18, STX3, STX4, STX5, STX7, STXBP2,
STXBP3, SYK, SYNJ2BP, TAGLN2, TAOK1, TAOK3, TAP1, TAP2, TBC1D1, TBC1D10B, TBC1D15, TBC1D17, TBC1D4, TBC1D9B, TELO2, TFG, TGFBRAP1, TJP2, TLN1, TM9SF1, TMED1, TNFAIP8, TNK1, TRAPPC3, TRAPPC4,
TRAPPC5, TRIM28, TSC1, TSG101, TTC19, TTI1, TUBB2A, TUBGCP2, TXLNA, UBC, UBR1, UNC119, UNC93B1, URGCP, USE1, USO1, USP9X, VAC14, VAMP3, VAPA, VAPB, VASP, VPS11, VPS16, VPS18,
VPS25, VPS26A, VPS28, VPS29, VPS33A, VPS33B, VPS35, VPS36, VPS37B, VPS39, VPS45, VPS51, VPS52, VRK1, VTA1, WASH2P, WASHC4, WASHC5, WDFY1, WDFY3, WLS, XPO4, XPO7, XPOT, YIF1A,
YKT6, ZFPL1, ZW10, ZWILCH
